# recycling endosome (GO:0055037)

Organism: Caenorhabditis elegans
Source: WormEnrichr library GO Cellular Component 2018
Set type: genes annotated to a Gene Ontology cellular component

Genes (25):
- ehbp-1 (EH domain-binding protein 1)
- F53H1.3 (UDENN domain-containing protein)
- amph-1 (Amphiphysin)
- alx-1 (Apoptosis-linked gene 2-interacting protein X 1)
- rab-11.1 (Ras-related protein rab-11.1)
- rab-11.2 (Ras-related protein Rab-25)
- rfip-1 (FIP-RBD domain-containing protein)
- maa-1 (ACB domain-containing protein)
- rab-10 (Ras-related protein Rab-10)
- tbc-12 (Rab-GAP TBC domain-containing protein)
- rab-8 (Ras-related protein Rab-8A)
- crp-1 (Cdc-42 Related Protein)
- rab-35 (Ras-related protein Rab-35)
- sdpn-1 (SH3 domain-containing protein)
- Y37D8A.25 (PH domain-containing protein)
- ocrl-1 (Rho-GAP domain-containing protein)
- rme-8 (J domain-containing protein)
- cdc-42 (Cell division control protein 42 homolog)
- cnt-1 (ANK_REP_REGION domain-containing protein;Arf-GAP with coiled-coil, ANK repeat and PH domain-containing protein 2;Truncated cnt-1)
- scm-1 (Secretory carrier-associated membrane protein)
- rme-1 (Dynamin-type G domain-containing protein)
- snap-29 (Soluble NSF attachment protein 29)
- arf-6 (ADP-ribosylation factor 6)
- nhx-5 (Sodium/hydrogen exchanger)
- ilys-3 (Invertebrate-type lysozyme 3)
